# positive regulation of ureter smooth muscle cell differentiation

Organism: Sus scrofa
Source: Gene Ontology annotations
Aspect: biological process
Evidence codes: IEA electronic annotation

Any process that activates or increases the frequency, rate or extent of ureter smooth muscle cell differentiation.

Genes annotated directly (1):
- SHH (sonic hedgehog signaling molecule): involved in, IEA

Identifier: GO:2000063
Parent terms: is a positive regulation of smooth muscle cell differentiation; is a positive regulation of multicellular organismal process; is a regulation of ureter smooth muscle cell differentiation
Regulates: positively regulates ureter smooth muscle cell differentiation
